Gonadotropin-Resistant Ovary Syndrome
Homo sapiens, DisGeNET, curated associations

UMLS: C0086367
Class: Disease or Syndrome

Associated genes (6):
- CYP2C19 (cytochrome P450 family 2 subfamily C member 19): score 0.30; CTD; 1 papers
- FMR1 (fragile X messenger ribonucleoprotein 1): score 0.30; CTD; 1 papers
- NR5A1 (nuclear receptor subfamily 5 group A member 1): score 0.30; CTD; 1 papers
- NFE2L2 (NFE2 like bZIP transcription factor 2): score 0.30; CTD; 1 papers
- WT1 (WT1 transcription factor): score 0.30; CTD; 1 papers
- XPNPEP2 (X-prolyl aminopeptidase 2): score 0.30; CTD; 1 papers
